Organism: Homo sapiens
Source: KEA3, PhosD.All library
Content: substrates predicted by PhosD

Predicted substrates (10):
CENPA, H2AC20, H2AC4, H2AX, H2AZ1, H2BC26, H2BC3, H3C1, H4C16, MACROH2A1

Kinase: TLK1 (tousled like kinase 1)
